steroid catabolic process
Sus scrofa, Gene Ontology annotations

The chemical reactions and pathways resulting in the breakdown of steroids, compounds with a 1,2,cyclopentanoperhydrophenanthrene nucleus.

Identifier: GO:0006706
Synonyms: steroid breakdown; steroid catabolism; steroid degradation
Parent terms: is a steroid metabolic process; is a lipid catabolic process
Child terms with annotated genes: androgen catabolic process (2); estrogen catabolic process (1); glucocorticoid catabolic process (2); sterol catabolic process (4); vitamin D catabolic process (3); brexanolone catabolic process (1)
Aspect: biological process
Evidence codes: IBA biological aspect of ancestor; IEA electronic annotation

Genes annotated directly (3):
- CYP1A2 (cytochrome P450 family 1 subfamily A member 2): involved in, IBA; IEA
- CYP1B1 (cytochrome P450 family 1 subfamily B member 1): involved in, IBA
- HSD11B1 (hydroxysteroid 11-beta dehydrogenase 1): involved in, IBA

Further genes annotated to more specific terms (12):
- CYP46A1 (cytochrome P450 family 46 subfamily A member 1)
- YWHAH (tyrosine 3-monooxygenase/tryptophan 5-monooxygenase activation protein eta)
- FGF23 (fibroblast growth factor 23)
- HSD17B11 (hydroxysteroid 17-beta dehydrogenase 11)
- CYP27A1 (cytochrome P450 family 27 subfamily A member 1)
- SPP1 (secreted phosphoprotein 1)
- AKR1D1 (aldo-keto reductase family 1 member D1)
- SULT1E1 (sulfotransferase family 1E member 1)
- CYP7A1 (cytochrome P450 family 7 subfamily A member 1)
- METTL1 (methyltransferase 1, tRNA methylguanosine)
- HSD17B6 (hydroxysteroid 17-beta dehydrogenase 6)
- CYP24A1 (cytochrome P450 family 24 subfamily A member 1)
